abnormal lymphocyte physiology
Mus musculus, Mouse Genome Informatics, Mammalian Phenotype annotations of single-gene genotypes

any functional anomaly of any of the white blood cells that includes B cells, T cells, and NK cells

Identifier: MP:0003945
Parent terms: is a abnormal leukocyte physiology
Child terms with annotated genes: abnormal T cell physiology (579); abnormal B cell physiology (609); abnormal NK cell physiology (110)
Further genes annotated only to more specific terms: 928

Genes whose perturbation gives this phenotype (47):
- Itgal (integrin alpha L): Itgal<tm1Wpfl>/Itgal<tm1Wpfl> PMID:8955185
- Socs1 (suppressor of cytokine signaling 1): Socs1<tm1Kish>/Socs1<tm1Kish> PMID:11371356
- Il2 (interleukin 2): Il2<tm1Hor>/Il2<tm1Hor> PMID:8402910
- Bcl2l11 (BCL2 like 11): Bcl2l11<tm1.1Ast>/Bcl2l11<tm1.1Ast> PMID:10576740; Bcl2l11<tm1.1Ast>/Bcl2l11<+> PMID:10576740; Bcl2l11<tm1.1Ast>/Bcl2l11<tm1.1Ast> PMID:11709185
- Abcb1a (ATP-binding cassette, sub-family B member 1A): Abcb1a<tm1Bor>/Abcb1a<tm1Bor> PMID:9820555
- Il12rb2 (interleukin 12 receptor, beta 2): Il12rb2<tm1Jm>/Il12rb2<tm1Jm> PMID:11086056
- Prf1 (perforin 1 (pore forming protein)): Prf1<tm1Sdz>/Prf1<tm1Sdz> PMID:9736651
- Il1b (interleukin 1 beta): Il1b<tm1Lvp>/Il1b<tm1Lvp> PMID:11265638
- Nfatc1 (nuclear factor of activated T cells, cytoplasmic, calcineurin dependent 1): Nfatc1<tm1Glm>/Nfatc1<tm2Glm> PMID:9462518
- Il12b (interleukin 12b): Il12b<tm1Jm>/Il12b<tm1Jm> PMID:17351619
- Xpa (xeroderma pigmentosum, complementation group A): Xpa<tm1Tnka>/Xpa<tm1Tnka> PMID:10383746
- Il12rb1 (interleukin 12 receptor, beta 1): Il12rb1<tm1Jm>/Il12rb1<tm1Jm> PMID:9257825
- Cnpy3 (canopy FGF signaling regulator 3): Cnpy3<tm1Kmiy>/Cnpy3<tm1Kmiy> PMID:17998391
- Stat4 (signal transducer and activator of transcription 4): Stat4<tm1Gru>/Stat4<tm1Gru> PMID:8700209
- Mmp3 (matrix metallopeptidase 3): Mmp3<tm1Mrl>/Mmp3<tm1Mrl> PMID:10359808
- Pigr (polymeric immunoglobulin receptor): Pigr<tm1Ohw>/Pigr<tm1Ohw> PMID:15770700
- Tnfrsf13c (tumor necrosis factor receptor superfamily, member 13c): Tnfrsf13c<Bcmd1>/Tnfrsf13c<Bcmd1> PMID:15368291
- Itga4 (integrin alpha 4): Itga4<tm1Mgin>/Itga4<tm1Mgin> PMID:16470243
- Akap13 (A kinase anchor protein 13): Akap13<tm1Segj>/Akap13<+> PMID:16469733
- Tpp2 (tripeptidyl peptidase II): Tpp2<tm1.1Gnie>/Tpp2<tm1.1Gnie> PMID:25414442
- Nfkb1 (nuclear factor of kappa light polypeptide gene enhancer in B cells 1, p105): Nfkb1<tm1Brv>/Nfkb1<tm1Brv> PMID:9529315
- Tapbp (TAP binding protein): Tapbp<tm1Luc>/Tapbp<tm1Luc> PMID:16505142
- Stx11 (syntaxin 11): Stx11<tm1Bupa>/Stx11<tm1Bupa> PMID:23042080
- Foxp3 (forkhead box P3): Foxp3<tm1Tch>/Y PMID:16275384; Foxp3<tm3Tch>/Y PMID:17273171
- Bcl2 (B cell leukemia/lymphoma 2): Bcl2<tm1Dlo>/Bcl2<tm1Dlo> PMID:11709185
- Dtx1 (deltex 1, E3 ubiquitin ligase): Dtx1<tm1.2Mzl>/Dtx1<tm1.2Mzl> PMID:19592273
- Itgb7 (integrin beta 7): Itgb7<tm1Cgn>/Itgb7<tm1Cgn> PMID:8684468
- Tarm1 (T cell-interacting, activating receptor on myeloid cells 1): Tarm1<tm1Yiw>/Tarm1<tm1Yiw> PMID:33397982
- Bank1 (B cell scaffold protein with ankyrin repeats 1): Bank1<tm1Kuro>/Bank1<tm1Kuro> PMID:16546095
- Jak3 (Janus kinase 3): Jak3<tm1Ljb>/Jak3<tm1Ljb> PMID:15147562
- Ciita (class II transactivator): Ciita<tm1Ccum>/Ciita<tm1Ccum> PMID:15661876
- Rassf5 (Ras association (RalGDS/AF-6) domain family member 5): Rassf5<tm1Kina>/Rassf5<tm1Kina> PMID:21194982
- Tnf (tumor necrosis factor): Tnf<tm1Gkl>/Tnf<tm1Gkl> PMID:16983719; Tnf<tm3Gkl>/Tnf<tm3Gkl> PMID:16983719
- Elf4 (E74 like ETS transcription factor 4): Elf4<tm1Nim>/Elf4<tm1Nim> PMID:12387738
- Erap1 (endoplasmic reticulum aminopeptidase 1): Erap1<tm1Luc>/Erap1<tm1Luc> PMID:16505142
- S1pr1 (sphingosine-1-phosphate receptor 1): S1pr1<tm1.1Thla>/S1pr1<tm1.1Thla> PMID:20584883
- H2-Ab1 (histocompatibility 2, class II antigen A, beta 1): H2-Ab1<b-tm1Gru>/H2-Ab1<b-tm1Gru> PMID:7547694
- Tap1 (transporter 1, ATP-binding cassette, sub-family B (MDR/TAP)): Tap1<tm1Arp>/Tap1<tm1Arp> PMID:16505142
- Rela (Rela proto-oncogene, NFKB subunit): Rela<tm1Yuo>/Rela<tm1Yuo> PMID:9120401
- Nfatc2 (nuclear factor of activated T cells, cytoplasmic, calcineurin dependent 2): Nfatc2<tm1Srf>/Nfatc2<tm1Srf> PMID:9710223
- Arhgef1 (Rho guanine nucleotide exchange factor 1): Arhgef1<tm1Kdf>/Arhgef1<tm1Kdf> PMID:11526402
- Gpr132 (G protein-coupled receptor 132): Gpr132<tm1Witt>/Gpr132<tm1Witt> PMID:11371358
- Arrb2 (arrestin, beta 2): Arrb2<tm1Rjl>/Arrb2<tm1Rjl> PMID:12032308
- Irf1 (interferon regulatory factor 1): Irf1<tm1Mak>/Irf1<tm1Mak> PMID:15240709
- Il21r (interleukin 21 receptor): Il21r<tm1Kopf>/Il21r<tm1Kopf> PMID:17077330
- Rag2 (recombination activating gene 2): Rag2<tm1Avla>/Rag2<tm1Avla> PMID:17476358
- Ubd (ubiquitin D): Ubd<tm1Smwe>/Ubd<tm1Smwe> PMID:16782901
